Organism: Homo sapiens
Source: Harmonizome dataset Sanger Dependency Map Cancer Cell Line Proteomics
Set type: cell line
Association: gene-cell line associations by differential expression of genes across cell lines
Measurement: protein expression by mass spectrometry

Higher abundance (97):
- AGA (aspartylglucosaminidase)
- GGPS1 (geranylgeranyl diphosphate synthase 1)
- PTPN13 (protein tyrosine phosphatase non-receptor type 13)
- LUC7L (LUC7 like)
- FCGRT (Fc gamma receptor and transporter)
- TARDBP (TAR DNA binding protein)
- CCDC88A (coiled-coil and HOOK domain protein 88A)
- SDCBP (syndecan binding protein)
- ENY2 (ENY2 transcription and export complex 2 subunit)
- MAPT (microtubule associated protein tau)
- CARHSP1 (calcium regulated heat stable protein 1)
- CRK (CRK proto-oncogene, adaptor protein)
- HOMER1 (homer scaffold protein 1)
- MPZL1 (myelin protein zero like 1)
- UTP4 (UTP4 small subunit processome component)
- ABAT (4-aminobutyrate aminotransferase)
- MAP1A (microtubule associated protein 1A)
- LINC01254 (long independently transcribed non-coding RNA 1254)
- FN1 (fibronectin 1)
- CRYZL1 (crystallin zeta like 1)
- PSPC1 (paraspeckle component 1)
- TUBB2B (tubulin beta 2B class IIb)
- HNRNPD (heterogeneous nuclear ribonucleoprotein D)
- MYH10 (myosin heavy chain 10)
- DPH2 (diphthamide biosynthesis 2)
- ZC3H13 (zinc finger CCCH-type containing 13)
- CIRBP (cold inducible RNA binding protein)
- RABL6 (RAB, member RAS oncogene family like 6)
- ABHD6 (abhydrolase domain containing 6, acylglycerol lipase)
- CEP170 (centrosomal protein 170)
- STMN3 (stathmin 3)
- CPVL (carboxypeptidase vitellogenic like)
- IAH1 (isoamyl acetate hydrolyzing esterase 1 (putative))
- ZNF428 (zinc finger protein 428)
- MET (MET proto-oncogene, receptor tyrosine kinase)
- ARPC1A (actin related protein 2/3 complex subunit 1A)
- HSD3B1 (hydroxy-delta-5-steroid dehydrogenase, 3 beta- and steroid delta-isomerase 1)
- ADGRG2 (adhesion G protein-coupled receptor G2)
- KIF5B (kinesin family member 5B)
- COPS7A (COP9 signalosome subunit 7A)
- VIS1 (viral integration site 1)
- STMN1 (stathmin 1)
- ISG20 (interferon stimulated exonuclease gene 20)
- PGM2L1 (phosphoglucomutase 2 like 1)
- HMGN2 (high mobility group nucleosomal binding domain 2)
- ALDH9A1 (aldehyde dehydrogenase 9 family member A1)
- ARHGAP17 (Rho GTPase activating protein 17)
- SAMD1 (sterile alpha motif domain containing 1)
- PPFIA1 (PPFI scaffold protein A1)
- IKZF1 (IKAROS family zinc finger 1)
- TBCC (tubulin folding cofactor C)
- IFT27 (intraflagellar transport 27)
- SORD (sorbitol dehydrogenase)
- CEP41 (centrosomal protein 41)
- PAPSS1 (3'-phosphoadenosine 5'-phosphosulfate synthase 1)
- UAP1 (UDP-N-acetylglucosamine pyrophosphorylase 1)
- YTHDF2 (YTH N6-methyladenosine RNA binding protein F2)
- AMER2 (APC membrane recruitment protein 2)
- CDC73 (cell division cycle 73)
- CHD3 (chromodomain helicase DNA binding protein 3)
- C12orf57 (chromosome 12 open reading frame 57)
- EFNB1 (ephrin B1)
- PRKCB (protein kinase C beta)
- PREX1 (phosphatidylinositol-3,4,5-trisphosphate dependent Rac exchange factor 1)
- NRGN (neurogranin)
- ITM2A (integral membrane protein 2A)
- LZIC (leucine zipper and CTNNBIP1 domain containing)
- UBL7 (ubiquitin like 7)
- PNKP (polynucleotide kinase 3'-phosphatase)
- DPYSL2 (dihydropyrimidinase like 2)
- DYNC1LI1 (dynein cytoplasmic 1 light intermediate chain 1)
- SPIN1 (spindlin 1)
- ABI2 (abl interactor 2)
- ANP32E (acidic nuclear phosphoprotein 32 family member E)
- CAV2 (caveolin 2)
- RCN3 (reticulocalbin 3)
- PAFAH1B3 (platelet activating factor acetylhydrolase 1b catalytic subunit 3)
- ITIH3 (inter-alpha-trypsin inhibitor heavy chain 3)
- PMVK (phosphomevalonate kinase)
- DOCK5 (dedicator of cytokinesis 5)
- CRABP1 (cellular retinoic acid binding protein 1)
- A2M (alpha-2-macroglobulin)
- PTPRS (protein tyrosine phosphatase receptor type S)
- DYNC1I2 (dynein cytoplasmic 1 intermediate chain 2)
- NIPSNAP3A (nipsnap homolog 3A)
- PNO1 (partner of NOB1 homolog)
- GLG1 (golgi glycoprotein 1)
- PLD3 (phospholipase D family member 3)
- KDSR (3-ketodihydrosphingosine reductase)
- BCL11B (BCL11 transcription factor B)
- RDX (radixin)
- SH3BGRL (SH3 domain binding glutamate rich protein like)
- IPO5 (importin 5)
- AHDC1 (AT-hook DNA binding motif containing 1)
- ENO2 (enolase 2)
- GATAD2B (GATA zinc finger domain containing 2B)
- TLE3 (TLE family member 3, transcriptional corepressor)

Lower abundance (99):
MRPL21, LOC105369747, JAGN1, ARPC1B, GFM1, MRPS15, WAC, GLUD1, RBM7, NOL8, CHCHD1, SLC25A12, PIGS, JUNB, AP3M1, MRRF, NOC4L, ZBTB7A, FYTTD1, SDF2L1, PCK2, HARS2, SLC7A1, TBC1D17, PLEKHA6,
OVCA2, GOT2, MRPS25, NUP37, MGLL, CCM2, MRPL2, TFB1M, CMC2, COL4A2, MAFG, RIC8A, PABPC3, NTHL1, PSMG4, PAPOLG, MRPS12, DHX38, TDP1, DHODH, ERGIC1, MRM1, ITSN2, GZMM, ADPGK,
MRPL17, MRPS14, PYCR2, SRC, UHRF2, TAMM41, NOC3L, BCAP29, NAT10, HTRA2, MRPL47, BRIX1, ERLEC1, MTHFD2, TBK1, PDPR, SEC23B, RPF1, ZBTB21, MRPS9, MTO1, FKBP11, NIFK, PUM3, LMAN2,
GFM2, ABHD10, TMEM245, ZC3HAV1, LRP10, SLC16A1, SLC35B2, NUP210, GPR132, RPL7L1, EBNA1BP2, ANKRD52, MTCH2, SRPRB, MTHFD1L, ISG20L2, NUP133, NEU1, ALDH18A1, EHBP1L1, EMC4, TMEM126B, OSTC, MRPS18A

Set: EW-13
Link: https://cellmodelpassports.sanger.ac.uk/passports/SIDM00621
